Compounds and their targets, Probes & Drugs
Organism: Homo sapiens

PD084097: ERBB2 (biochemical pActivity 6.6); EGFR (biochemical pActivity 8.3; cellular pActivity 7.38)
PD083827: ERBB2 (biochemical pActivity 6.6); EGFR (biochemical pActivity 8.52; cellular pActivity 7.34)
GW784684X: ERBB2 (biochemical pActivity 6.6); IARS1 (inhibitor; biochemical pActivity 5.79); EGFR (biochemical pActivity 8.3)
PD134622: ERBB2 (biochemical pActivity 6.62); EGFR (biochemical pActivity 8.48)
GW707818B: ERBB2 (biochemical pActivity 6.69); EGFR (inhibitor; biochemical pActivity 5.99)
PD134619: ERBB2 (biochemical pActivity 6.75); EGFR (biochemical pActivity 8.37)
PD082315: ERBB2 (biochemical pActivity 6.84); EGFR (biochemical pActivity 8.7)
PD139999: ERBB2 (biochemical pActivity 7.01); EGFR (covalent; biochemical pActivity 6.94)
PD139995: ERBB2 (biochemical pActivity 7.05); EGFR (covalent; biochemical pActivity 7.2)
PD140007: ERBB2 (biochemical pActivity 7.06); EGFR (covalent; biochemical pActivity 6.92)
GW869810X: ERBB2 (biochemical pActivity 7.09); EGFR (covalent; biochemical pActivity 7.19)
GW794726X: ERBB2 (biochemical pActivity 7.23); EGFR (biochemical pActivity 7.04); PIK3CG (inhibitor; biochemical pActivity 5.84)
PD083283: ERBB2 (biochemical pActivity 7.34; cellular pActivity 6.97); EGFR (biochemical pActivity 8.7; cellular pActivity 8.4)
PD084688: ERBB2 (biochemical pActivity 7.41); EGFR (biochemical pActivity 6.11)
GW772405X: ERBB2 (biochemical pActivity 7.5); EGFR (inhibitor; biochemical pActivity 6.74); CDK6 (inhibitor; biochemical pActivity 5.75)
PD084042: ERBB2 (biochemical pActivity 7.55); EGFR (biochemical pActivity 6.02)
GW580496A: ERBB2 (biochemical pActivity 7.6); EGFR (biochemical pActivity 7.6)
PD081069: ERBB2 (biochemical pActivity 7.7); EGFR (biochemical pActivity 6.17)
GW621823A: ERBB2 (biochemical pActivity 7.7); EGFR (biochemical pActivity 7.07)
DZD1516: ERBB2 (biochemical pActivity 7.71); EGFR (biochemical pActivity 5.48)
BI-4142: ERBB2 (biochemical pActivity 7.8)
HKI-272: ERBB2 (biochemical pActivity 7.88); EGFR (biochemical pActivity 8.32); FECH (biochemical pActivity 5.29)
TAS0728: ERBB2 (biochemical pActivity 7.89)
TAS0728: ERBB2 (biochemical pActivity 7.89); EGFR (biochemical pActivity 7.19)
PD140001: ERBB2 (biochemical pActivity 7.96); EGFR (covalent; biochemical pActivity 7.85)
BI-1622: ERBB2 (biochemical pActivity 8.24); EGFR (biochemical pActivity 5.66)
PD083887: ERBB2 (biochemical pActivity 8.38); MAPK14 (biochemical pActivity 6.69); MAPK11 (biochemical pActivity 6.96)
PD168237: ERBB2 (biochemical pActivity 8.43); EGFR (covalent; biochemical pActivity 8.66); HDAC2 (biochemical pActivity 6.48)
SPH-5030: ERBB2 (biochemical pActivity 8.46); EGFR (biochemical pActivity 8.09)
PD082951: ERBB2 (biochemical pActivity 8.64); EGFR (biochemical pActivity 7.48)
PD085020: ERBB2 (biochemical pActivity 8.68); EGFR (biochemical pActivity 7.44)
PD134625: ERBB2 (cellular pActivity 4.72); EGFR (cellular pActivity 7.33)
PD181778: ERBB2 (cellular pActivity 4.87)
PD181756: ERBB2 (cellular pActivity 4.96)
PD181746: ERBB2 (cellular pActivity 5.1)
PD181721: ERBB2 (cellular pActivity 5.18)
PD187195: ERBB2 (cellular pActivity 5.48); EGFR (biochemical pActivity 6.71; cellular pActivity 7.54)
PD134671: ERBB2 (cellular pActivity 5.82); EGFR (cellular pActivity 7.67)
PD134618: ERBB2 (cellular pActivity 5.92); EGFR (cellular pActivity 7.04)
PD134624: ERBB2 (cellular pActivity 6.06); EGFR (cellular pActivity 7.32)
